Organism: Mus musculus
Source: DIANA-TarBase v9

Targets supported by HITS-CLIP (1):
Cdca4

microRNA: mmu-miR-7063-3p
